VPS39 (Homo sapiens): relations recorded in MSigDB transcription factor motif sets

VPS39 has its expression controlled by ETS1; ETS2; SP1; STAT6.